primary pigmented nodular adrenocortical disease 4
Xenopus tropicalis, Alliance of Genome Resources disease annotations

A primary pigmented nodular adrenocortical disease that has material basis in duplication on chromosome 19p13 that includes the PRKACA gene.

Identifier: DOID:0070549
Synonyms: adrenal Cushing syndrome, due to PPNAD4; chromosome 19p13 duplication syndrome; PPNAD4
Parent terms: is a autosomal dominant disease; is a primary pigmented nodular adrenocortical disease
Evidence codes: IEA electronic annotation

Associated genes (1):
- prkaca (protein kinase, cAMP-dependent, alpha catalytic subunit): implicated via orthology, IEA based on PRKACA (Hsa)
